Organism: Rattus norvegicus
Source: Rat Genome Database, Mammalian Phenotype annotations

Genes whose perturbation gives this phenotype (1):
- Cdkn1b (cyclin-dependent kinase inhibitor 1B): PMID:30893315

Further genes annotated to more specific terms (6):
- Cyp2c11 (cytochrome P450, subfamily 2, polypeptide 11)
- Fh (fumarate hydratase)
- Bckdk (branched chain ketoacid dehydrogenase kinase)
- Mmp12 (matrix metallopeptidase 12)
- Nkx3-1 (NK3 homeobox 1)
- Acr (acrosin)

Phenotype: reduced fertility
diminished physiological ability to produce live offspring
Identifier: MP:0001921
Synonyms: decreased fecundity; hypofertile; semi-sterile; semisterile; subfertile; subfertility
Parent terms: is a abnormal fertility/fecundity
Child terms with annotated genes: reduced male fertility (2); decreased litter size (5)
